# mRNA transport

Organism: Xenopus laevis
Source: Gene Ontology annotations
Aspect: biological process
Evidence codes: IEA electronic annotation; ISS sequence or structural similarity

The directed movement of mRNA, messenger ribonucleic acid, into, out of or within a cell, or between cells, by means of some agent such as a transporter or pore.

Genes annotated directly (2):
- fmr1.L (fragile X messenger ribonucleoprotein 1 L homeolog): acts upstream of or within, ISS
- fmr1.S (fragile X messenger ribonucleoprotein 1 S homeolog): acts upstream of or within, ISS

Genes annotated directly: acts upstream of or within, IEA (6):
nup35.L, nup35.S, nutf2.L, nxf1.L, nxf1.S, nxt2.L

Further genes annotated to more specific terms (12):
ncbp1.L sem1.S tpr.S fyttd1.S nup214.L thoc2.S eny2.S eny2.L eif4e1b.S ncbp1.S thoc3.L thoc2.L

Identifier: GO:0051028
Parent terms: is a RNA transport
Child terms with annotated genes: mRNA export from nucleus (16)
